Relations of Homo sapiens CLEC1B in curated interaction databases, through Pathway Commons

CLEC1B interacts with BTN2A1 (HPRD) [PMID 16189514]; DUSP3 (BioGRID) [PMID 27432908]; NINL (IntAct/BioGRID) [PMID 16189514]; PDPN (IntAct/DIP) [PMID 25458834]; STUB1 (BioGRID) [PMID 27443248].